Compound: PD233253
Species: Homo sapiens
Database: Probes & Drugs

Targets (5):
- NPC1 (NPC intracellular cholesterol transporter 1): biochemical pActivity 5.6
- RAB9A (RAB9A, member RAS oncogene family): biochemical pActivity 5.45
- RORC (RAR related orphan receptor C): biochemical pActivity 4.82
- SMN1 (survival of motor neuron 1, telomeric): biochemical pActivity 4.95
- STAT1 (signal transducer and activator of transcription 1): cellular pActivity 5.68
